# mineralocorticoid biosynthetic process

Organism: Macaca mulatta
Source: Gene Ontology annotations
Aspect: biological process
Evidence codes: IEA electronic annotation

The chemical reactions and pathways resulting in the formation of mineralocorticoids, hormonal C21 corticosteroids synthesized from cholesterol.

Genes annotated directly (1):
- CYP21A2 (cytochrome P450 family 21 subfamily A member 2): involved in, IEA

Further genes annotated to more specific terms (3):
CACNA1H, CYP11B1, CYP11B2

Identifier: GO:0006705
Synonyms: mineralocorticoid anabolism; mineralocorticoid biosynthesis; mineralocorticoid formation; mineralocorticoid synthesis
Parent terms: is a mineralocorticoid metabolic process; is a hormone biosynthetic process; is a steroid hormone biosynthetic process
Child terms with annotated genes: aldosterone biosynthetic process (3)
